# familial adenomatous polyposis 1

Organism: Rattus norvegicus
Source: Rat Genome Database disease ontology annotations
Evidence codes: ISO sequence orthology

A familial adenomatous polyposis that is characterized by predisposition to cancer and that has material basis in heterozygous mutation in the APC gene on chromosome 5q22. Affected individuals usually develop hundreds to thousands of adenomatous polyps of the colon and rectum, a small proportion of which will progress to colorectal carcinoma if not surgically treated.

Genes annotated directly (3):
- Apc (APC regulator of WNT signaling pathway): ISO from OMIM; ISO from ClinVar PMID:10051640; ISO from ClinVar PMID:28179481
- Stk11 (serine/threonine kinase 11): ISO from ClinVar PMID:25741868
- Mutyh (mutY DNA glycosylase): ISO from ClinVar PMID:12606733

Identifier: DOID:0080409
Synonyms: adenocarcinoma in adenomatous polyposis coli; FAP1
Parent terms: is a familial adenomatous polyposis; is a autosomal dominant disease
